NONHSAG047792
Homo sapiens, miEAA, NPInter mature

microRNAs (34):
- hsa-miR-320c
- hsa-miR-320d
- hsa-miR-154-3p
- hsa-miR-338-3p
- hsa-miR-5195-3p
- hsa-miR-19b-1-5p
- hsa-miR-147b-3p
- hsa-miR-3167
- hsa-miR-296-3p
- hsa-miR-145-3p
- hsa-miR-6835-3p
- hsa-miR-130b-3p
- hsa-miR-199a-5p
- hsa-miR-520a-5p
- hsa-miR-199b-5p
- hsa-miR-302d-3p
- hsa-miR-454-3p
- hsa-miR-340-5p
- hsa-miR-520e-3p
- hsa-miR-4429
- hsa-miR-28-3p
- hsa-miR-520d-5p
- hsa-miR-219a-5p
- hsa-miR-4458
- hsa-miR-455-3p
- hsa-miR-186-3p
- hsa-miR-302a-3p
- hsa-miR-488-3p
- hsa-miR-382-5p
- hsa-miR-23a-3p
- hsa-miR-320b
- hsa-miR-1224-3p
- hsa-miR-302b-3p
- hsa-miR-144-3p
